PFOCR Pathway Figure Associations 2023
Organism: Homo sapiens
Source: Harmonizome

HHIP, SHH, SMO, STK36, SUFU (PMC2955764__F1; Sonic hedgehog signaling pathway (Pathway Figure Optical Character Recognition, ))
MPL, PTEN, TPO (PMC3152494__F7; The crosstalk between the NOTCH and AKT pathways at the molecular and cellular levels (Pathway Figure Optical Character Recognition, ))
C5, CFB, CFI (PMC2996236__F5; Pathogenesis of the complement-mediated autoinflammatory disease atypical hemolytic uremic syndrome (Pathway Figure Optical Character Recognition, ))
FOXP3, SMAD3, STAT3 (PMC2643336__F3; From the diet to the nucleus: Vitamin A and TGFB join efforts at the mucosal interface of the intestine (Pathway Figure Optical Character Recognition, ))
AAMP, CDK2, MKS1 (PMC2566927__F2; Essence of retrograde signaling in model organisms (Pathway Figure Optical Character Recognition, ))
GATA2, MED1, PRL, TRH, TRHR, TSHB (PMC3077393__F8; GATA2 Mediates Thyrotropin-Releasing Hormone-Induced Transcriptional Activation of the Thyrotropin B Gene (Pathway Figure Optical Character Recognition, ))
IRF1, JAK1, JAK2, STAT1, TYR (PMC2733082__F2; InterferonG signaling pathway and mutations in its components found in human uterine leiomyosarcoma (Pathway Figure Optical Character Recognition, ))
FAS, HK1, HK2 (PMC2756767__F2; Use of nuclear magnetic resonance-based metabolomics in detecting drug resistance in cancer (Pathway Figure Optical Character Recognition, ))
MLST8, MTOR, RHEB, TSC1, TSC2 (PMC3154047__F1; Activation of mammalian target of rapamycin complex 1 (mTORC1) (Pathway Figure Optical Character Recognition, ))
AR, C2, FH, LDHA, SUCO, TRA (PMC2702500__F1; Metabolic reconstruction of Db (Pathway Figure Optical Character Recognition, ))
HSD17B3, HSD3B7, STAR (PMC2678157__F9; The steroid synthesis pathway showing genes regulated in this study (Pathway Figure Optical Character Recognition, ))
GPI, RPE, RPIA, TKT (PMC3175442__F2; Map of pentose phosphate pathway (Genego Metacore) overlapped with quantile-normalized estimations of protein abundance (Pathway Figure Optical Character Recognition, ))
MTOR, PTEN, RHEB, TSC1, TSC2 (PMC3154417__F2; mTOR signaling pathway (Pathway Figure Optical Character Recognition, ))
BMP7, BMPR2, LIMK1 (PMC2064427__F10; Schematic diagram illustrating the signaling mechanisms that control the bidirectional responses of the growth cone to BMP7 gradients (Pathway Figure Optical Character Recognition, ))
BRAF, ELF4, RHEB, RICTOR (PMC3209670__F3; mTOR signaling pathway affected by pollen feeding or varroa parasitism (Pathway Figure Optical Character Recognition, ))
ARF4, ARF5, ARF6, PIN1, RCE1, SKP1 (PMC3032466__F13; Expression of auxin transport and signaling genes in wild-type (WT) and CKX-4 tubers after GA3-mediated tuber sprouting (Pathway Figure Optical Character Recognition, ))
APC, CD28, CTLA4, FOXP3 (PMC3039708__F3; T cell coinhibition in prostate cancer: new immune evasion pathways and emerging therapeutics (Pathway Figure Optical Character Recognition, ))
LTA, LTB, RELA, RELB (PMC1133795__F3; Functions of NFKB1 and NFKB2 in immune cell biology (Pathway Figure Optical Character Recognition, ))
FGF2, GRB2, RAF1, SOS1, SPRY2 (PMC3044050__F6; Spry2 and Spry2Y55F function in the context of EC MAPK signaling (Pathway Figure Optical Character Recognition, ))
AR, CCND1, ESR1 (PMC2374972__F8; A proposed mechanism for p,p'-DDE-induced proliferation of hormone-dependent cells (Pathway Figure Optical Character Recognition, ))
CDK1, NPAT, SLBP, TOM1 (PMC2910015__F4; General view of the species-specific regulation of histone homeostasis (Pathway Figure Optical Character Recognition, ))
BCR, CD19, CD28, ICOS (PMC3021368__F2; PI3K in immune system (Pathway Figure Optical Character Recognition, ))
APAF1, ATM, BAX, BCL2 (PMC3167888__F6; Cytolethal distending toxin: a conserved bacterial genotoxin that blocks cell cycle progression, leading to apoptosis of a broad range of mammalian cell lineages (Pathway Figure Optical Character Recognition, ))
CD36, CD47, FGF2, FYN, LPA, SRC (PMC2796182__F4; Regulation of nitric oxide signaling by thrombospondin-1: implications for anti-angiogenic therapies (Pathway Figure Optical Character Recognition, ))
APC, CAT, PIR, PLAT (PMC2635340__F2; Kinetic Scheme for the 5-HT1AR and 5-HT2AR mediated MAP kinase activation pathway (Pathway Figure Optical Character Recognition, ))
CDK2, CDK4, CDK6 (PMC2804177__F9; The signaling pathways regulating osteoblast-like cells proliferation in response to OSS (Pathway Figure Optical Character Recognition, ))
ADAM10, MAML1, NOTCH1 (PMC2814179__F1; Therapeutic targeting of NOTCH1 signaling in T-ALL (Pathway Figure Optical Character Recognition, ))
C3, C5, IL6R (PMC2800820__F1; Multiple pro-inflammatory mediators in the tumor microenvironment increase the accumulation of MDS cells and enhance their immunosuppressive activity (Pathway Figure Optical Character Recognition, ))
ABCC3, ETS2, KLF6, MARCKS, PLSCR1, PTPN12 (PMC3198893__F4; One of the networks of genes commonly induced in both dendritic cells and macrophages when infected by bacteria, in both human and mouse (Pathway Figure Optical Character Recognition, ))
CD14, HMGB1, TLR4, TNF (PMC1783813__F3; Physiology and immunology of the cholinergic antiinflammatory pathway (Pathway Figure Optical Character Recognition, ))
